Organism: Homo sapiens
Source: Enrichr library GO Biological Process 2026
Set type: genes annotated to a Gene Ontology biological process
Resource: http://www.geneontology.org/

Genes (23):
C1QTNF3, EDN1, EDN3, FGA, FGB, FGG, GNAQ, GRP, HCAR2, HFE, ILDR1, INS, KISS1, KISS1R, NMB, PLA2G3, PPARG, RASL10B, SNX4, SOX11, TFR2, VAMP7, VAMP8

Gene list: Positive Regulation of Hormone Secretion (GO:0046887)
